# CAMA1 (part 1 of 2)

Organism: Homo sapiens
Source: Harmonizome dataset Heiser et al., PNAS, 2011 Cell Line Gene Expression Profiles
Set type: cell line
Association: gene-cell line associations by differential expression of gene across cell lines
Measurement: gene expression by microarray

High expression (2259):
ZCCHC10, ANKRD37, SSTR2, FABP7, DACH1, SEPTIN8, CATSPER3, CRABP1, SLC27A3, CATSPER2, IGSF5, ZFP2, GSTM4, ZSCAN29, HCN3, CHST8, DDX20, FOXP2, ZNF555, PGBD4, UBTD2, GON4L, ZNF763, MOV10, DTNBP1,
VPS39, FIBP, AMY2A, RAB13, RAB24, RNF169, TLE5, ZNF398, KIF3A, MARCHF8, TRIM45, ZNF641, DNAJC1, RPAP3, POLD3, AMY2B, RAB28, RNASEH2C, IRX3, ELOVL2, ADAMTS4, FSIP1, B4GALT3, INTS6, MUS81,
ISOC1, SPIN3, ICAM3, TBC1D9B, UQCRQ, MED28, NDUFS7, DNMT3B, SIRAL2, ZNF621, RABAC1, GLO1, EPHA6, KCNMB3, SLC24A5, EAF1, ZNF561, PLEKHJ1, PSPC1, GOLM2, S100A1, TMEM63B, SFI1, CAMLG, LUC7L2,
ANKRD30A, AMFR, ZNF700, SCIN, MORC2, ADRA2C, TDRD3, KIFC2, CD164L2, NDUFA13, MGST3, DCK, GATAD2B, ULK4, MYEF2, KGD4, CEPT1, KBTBD7, TAF11, GNAI3, MED7, RELA, ZNF783, RBM4, JTB,
DUT, HARS2, PANK3, YIF1A, HAX1, NINJ1, B3GALT5, DHFR2, PHPT1, SERF2, RBM15, ELL3, ATP5PB, ZSCAN16, ROR2, ELF2, XRRA1, NEDD1, PCNX3, HDAC3, ZNF554, TBCC, NDUFAF1, SEPSECS, PYGO2,
PCBD2, PCDHA2, ZMAT2, ZNF517, BRD8, SRRM2, RNPC3, PFDN5, SAMD1, GKAP1, SEC31B, RECQL4, NEU3, AK1, SETD6, AMIGO1, DISP3, ZNF615, NDUFB6, WBP2NL, NRF1, RELL2, WDR76, PNPLA7, WASHC3,
GEMIN7, SMPDL3A, RBBP9, IGSF9, SORD, TIMM13, UNC5A, TRBV5-1, ZNF709, B3GNT1, ZNF432, GPRIN1, TSSK6, PAOX, KITLG, SPCS2, ZNF77, TP53BP1, TMC7, FAM111B, LRRC57, FBXO9, H2AC6, PPP2R5D, PAQR4,
IRX5, ZNF429, ZNF620, FREM2, POLB, ZNF425, LIG3, ZC3H13, DPP7, EME2, RCBTB1, MFAP3, MACROD2, CUL7, KMT5B, ZBTB7B, YY1AP1, TCF3, PALB2, SF3B2, NDUFB10, ZNF451, MPND, PDS5A, RBM22,
G6PC3, INTS3, ARF5, ZBTB9, BANP, MAZ, CFL1, LRRC14, PRCC, GSTCD, LCMT2, ZNF510, SPAM1, BOC, LCORL, LSM8, CDC23, EPOR, TMEM14A, TOMM40L, MAD2L1BP, ACBD4, ZNF107, ZFP1, TTLL9,
MIER3, SCAMP3, FAM78A, CCDC87, PPOX, ZNRD2, KLHDC3, DOT1L, ZNF619, TFAP2A, POGK, CRTC2, NPDC1, NDUFA5, RNF215, ZFP90, BANF1, CDAN1, CIAO3, MRPL41, CDC73, MTMR7, ADRA2A, ANKRD30B, GUCY1B2,
INTS12, PLA2G3, ZNF490, AARS2, PRDM4, PSRC1, PIAS4, PDRG1, ILF2, PPA2, FLT3, GRIK1, USP21, ZNF623, DNAJC14, WDR77, RUSC1, SMARCC2, DIRAS1, CAPZA1, GBA2, VANGL1, KCTD20, AMY1A, KLRG2,
CDADC1, TMEM141, RCC2, RAP1A, ZNF141, STX18, VPS28, DEDD, ATP8A2, SLC29A1, TRAPPC5, PCYOX1L, SLC25A30, ZNF234, ZNF182, CLK2, TMED5, RAB23, YBX2, MSTO1, MYL6, WDR47, RNASEH2B, RUFY1, CNOT4,
SERTAD4, BRMS1, NSD1, THAP11, TMEM129, NCAM2, RHOC, TMEM131L, NMNAT3, ZC3HC1, MAPDA, GDAP2, RPS19BP1, FNBP1L, THAP1, TUBGCP4, RAB1B, DCP2, PCGF3, PICK1, ZNF707, TOMM70, DDX17, ADCK2, ZNF428,
ALG5, SLC35A3, ZNF563, KCNN2, SLC30A4, POLRMT, CENPP, MFN2, ZNF468, UIMC1, REEP5, MEX3D, RBM27, CARD14, BCAT2, PLA2G4B, ZNF174, ZCCHC4, MTF2, NEK5, GPR37, TSLIG3B, FGFR4, ZNF786, CARD8,
ARL6, DCUN1D4, PIGZ, RSBN1, STK11, UGT3A1, HNRNPA0, VDAC3, CCDC106, NDUFB2, MFAP1, PMPCA, ZFP37, SAP30L, ZKSCAN4, MXD3, PPM1J, THAP4, MARCHF6, TRERF1, SUSD3, CBLC, RRN3, CCDC112, HAGHL,
CYB561D1, IFT81, PPP1R16A, GLI4, BDP1, PAF1, NFYA, ZNF227, BTBD9, PMCHL1, NDUFA7, ZNF442, RUNDC1, POMZP3, SCARB2, RAD17, GRIP1, ACBD6, NUDT3, GHR, ANAPC2, GBA1, DLEU2L, SNAPC3, GABBR1,
CTDSPL2, FAM8A1, RWDD3, ROBO2, KYAT1, ZNF114, FZR1, DTWD1, CTTNBP2NL, CD47, CER1, FLAD1, VAMP4, RAD50, KIAA1586, TBC1D12, SASS6, COLQ, LZTR1, ZNF613, CENPL, ZNF431, DENND2D, MARCHF5, EDF1,
ZNF433, NUB1, HSPA1A, KIAA0232, CYB5A, KLHL17, DENND4B, ZNF264, ZNF441, TOB2, TRGV3, COPS2, DAP3, SEC23B, ATP5ME, GCA, ODAM, PBXIP1, BUB1B, NRBP2, RANBP3L, MARCHF2, EIF4ENIF1, PPAT, SENP1,
PELI3, MAPK14, TMTC3, HSPA4, AMELX, SLC25A23, UBE2D2, ULK3, DEF8, PFDN6, MIF, ADAMTS19, ZNF69, RBMY2BP, GPATCH4, DR1, SCYL1, OFD1, ZNF250, TEX9, OR5E1P, ZNF101, ZNF74, SLC33A2, FBXO38,
ZNF28, CTAGE6, EZH2, PTGER3, IPO8, ZC3HAV1L, MLANA, ZNF184, ZNF616, POLR1H, TENT5B, TSPAN17, CHCHD6, ATP6V1F, UBAC1, U2AF2, TMPO, ATP5F1B, TESK2, ZNF562, ZNF346, SURF1, UBE2B, LRP2, ZNF354B,
MYL6B, SLC6A12, CDK5, FAM111A, ZNF791, METTL2B, AGBL3, SLC27A4, LEAP2, ERBB4, FBXW2, TNNT1, ATXN7L2, CDSN, DUSP18, MOGAT2, IK, REL, OR8H3, MLX, PON3, ELOVL5, UBE2Q1, ZBTB39, ZNF20,
EVI5L, PAQR8, OR1L8, SNX1, CENPT, ERCC8, MAGI3, USF1, TCF12, COG8, SUCLA2, KLHDC9, GPX4, STIM2, CECR2, MEA1, ZNF254, PPM1K, ALKBH4, NDUFB1, ZNG1B, RAB33B, ID2, RALYL, TUBB1,
ATOX1, ZBTB11, CLSTN2, THAP7, ZNF138, SEC22C, DAPK3, OR2A1, RFXANK, SMAD5, SSNA1, TCEAL1, ZNG1C, PIGW, ZNF782, SLC4A2, ESS2, ZNF430, SOX4, PBX2, AMDHD1, PURA, GSK3A, ALKBH2, FAM50B,
NUDT17, ZNF557, CELSR1, BCKDK, ZKSCAN3, LARP4, TRIM24, PRR14, ZMAT5, BAG3, LRRC1, ZNF749, POLR3E, SMARCAD1, FTO, GPAT4, TTBK2, USP49, CYP4F22, DPF2, CD2AP, RBX1, AP3B1, F7, FBXO6,
CSNK1A1, RSPRY1, GPR108, LRRC61, ZNF788P, SEMA3C, FAM110B, NUDT9, MRPL34, AHCYL1, SENP7, CXXC4, MTX1, CLK4, FBXL5, TMEM160, RBL2, FAM76A, RMI1, HSPA9, TAOK2, MAST3, CRIPAK, RABL3, TRAF2,
IGHMBP2, GIN1, SLC26A4, IQGAP2, ZNG1A, NUP205, SEC16A, WDR48, KCNH1, KIAA1328, TECTA, RB1, LYSMD1, WFS1, KRTAP19-5, ZNF780A, THAP5, TMUB2, PYM1, NME3, SLC71A1, MAN1A2, ZNF14, ZNF354A, FRAT1,
MRPS14, RCHY1, RPAP1, ADAR, STAU2, CDC5L, NDUFB7, LRFN4, RBM45, DNAJC17, EGLN2, SLC16A14, OVOL2, NAXE, APOM, CACNB3, PTMA, PALM, SNRPC, RARA, NBPF4, MYNN, PITX1, ZBTB2, PDPK1,
CLK2P1, TXNDC15, CATSPER2P1, DOC2A, SPATS2, SAFB, SLC35E2A, UBAP2L, CNGA2, ABCC6, ZNF573, GSTM5, GCC1, CAP2, ZNF57, BCL11B, ZNF805, CCNL2, PIAS3, DNAAF4, THRA, ABLIM2, S100A13, ZNF768, GRTP1,
AKR7A2, COPS5, FARS2, B4GALNT2, LIN7B, SEC14L1, GSTM2, TSPAN33, EARS2, KRTCAP2, ZNF331, KPTN, PIN1, FN3K, FUT8, GHDC, PRMT6, NDUFC1, ZNF44, ZNF599, IFITM2, CAPZB, EIF3J, THAP3, FEM1A,
SIGIRR, KRTAP12-2, JOSD2, ANKRD54, MED22, NPNT, PLCH1, KLHL32, RHOT1, ENTR1, DRAP1, ZNF497, MRPL21, HSBP1, NLK, H2BW1, DCLRE1B, TNFRSF25, PRDM6, STK16, EXOSC10, CLASP2, NDUFA6, BAG4, CTSF,
LEO1, RABL2B, MAPKAPK5, ABCA3, ZNF780B, CCDC134, INTS6L, SERF1A, BPGM, PSMA5, GSTM3, GEMIN8, MAP3K1, GTF2H2, KRABD2, NBPF6, NDOR1, MDC1, GOLGA7, CREB1, DIP2C, REPIN1, RAPGEF6, BRCA1, MAPK8IP2,
EZH1, KRABD3, EXOC4, SLC39A11, STX6, KNDC1, TCF19, KIF27, RDH16, ZNG1E, PACS1, POLR2I, MAPT, CCAR1, LRRN1, CHCHD4, ATP8B2, AMPD2, KIF13A, BRPF3, GTF2E1, ARHGEF11, ST7L, CADM4, HMGB2,
ZNF30, NAT1, TRAPPC2L, IVNS1ABP, ZMYND19, SCFD2, UBL3, HELLS, VPS25, PYCR1, PAXIP1, GLYATL1, ESPL1, CPEB2, NFS1, ZNF439, CYFIP2, GPSM2, INSIG2, RAB5C, ARL2BP, SERPINB6, TRIM41, PDE6D, A1BG,
PLCD4, PGM2L1, TCEA3, RPS3, RABL2A, DARS2, NUDT4, ZNF317, ZNF627, ARHGEF5, MRFAP1, ZFP14, ING2, LIG4, GSTK1, APLP1, TNFSF13B, NFATC2IP, GLI3, CCS, SLC44A1, IL20, FBXO44, RPL41, NUSAP1,
MRPL40, KIAA2013, ANKS1A, VPS8, ABT1, ZNF169, JAKMIP1, GEM, MRPL24, CEACAM16, GTPBP3, POLA2, UBQLN4, MINDY1, MCM3, LRRC8E, RUFY3, PPP2CA, VPS16, POLR3H, CHCHD3, GNB4, ZNF276, ZNF383, ZNF681,
ZNF302, MRPL22, DOK3, GTF3A, PRKG1, JAK2, TIGD5, TIPRL, WFIKKN1, RNF111, FAM53C, F12, CDH7, UBE2E2, ZFYVE19, LYRM7, TOPORS, HINT1, RETREG1, SDHC, CTTN, PAH, DHX29, DBF4, ZNF189,
ZNF440, CMTM4, DGKH, SERTAD3, DNAJC19, NDUFA2, ARSA, SLTM, ALDH9A1, SLC7A8, KIFC1, NICN1, MED4, TRPM7, GRIK4, ZNF248, IFT56, CCPG1, RNF185, AKTIP, FLYWCH1, PRDX3, E2F3, FGD3, H2BC8,
LYST, MRPS33, ABAT, TDG, ZNF485, LARGE1, ZNF81, SHROOM1, SLC35B2, ZNF444, AQR, ZNF480, HMGN4, LRBA, ZNF260, PCSK1N, IL17RA, PISD, LMNB1, HCFC2, CDKL3, POLN, PRPF38B, TOR3A, NBL1,
LSM11, PTBP2, PGGT1B, CBLN2, KBTBD6, ZNF16, CDK5RAP2, RNF128, NEXMIF, NDUFS8, GGA1, EPS15L1, FRRS1, OPLAH, ZNF17, LMBRD2, NQO2, CXCL12, CAPN7, ZMYM3, TCERG1, LSM1, TYW1, IKBKB, ENSA,
UBR2, SNAP23, SPIN2B, CBR4, S100A16, CPSF6, CTNNA1, RCOR1, SPG11, NDUFA3, TCAF1, ACOX3, GOLGA1, NDUFS4, NBR2, ZNF800, DDHD2, ASH1L, HIPK1, EIF4EBP3, SLC25A24, SYT9, RAC3, FBXO42, HMGN2,
PLAC8L1, SH3RF1, BCAR3, H1-2, CNOT8, IL17RE, VAV3, PABIR1, HSD17B4, SRP14, PRPH, CCDC40, NFATC1, CHMP2A, ENDOG, OAZ3, ZNF792, SACK1H, CRYM, RTF1, FAM120AOS, ACACB, IDUA, FAM20B, CXXC1,
TSLIG3C, TICAM1, S100G, ZNF718, ZNF320, COX7C, HEXIM1, ZNF585A, SAR1B, ZNF239, RNF14, MCCC2, CARHSP1, ZNF679, CYCSP52, AP3M2, EIF1B, CYP4F8, ZFYVE16, SRA1, STARD5, COPS9, SLC25A17, AFF4, QRICH2,
SLC7A2, ZNF646, ANKS1B, RORA, STXBP4, DBT, ERF, ANAPC4, PRUNE1, UBE2H, AKR7A3, OR2M5, RNF4, ZNF682, CDC34, CYC1, CCDC107, ZP3, RPS15, MRPL42, EHBP1L1, GINS4, MPG, THRSP, HSPB8,
FAM3B, BSPRY, CCDC102B, SIL1, ZNF136, ZNF708, ORMDL2, TBX3, ZNF443, LY6G5B, PAFAH1B3, CDC42SE2, RDM1, INPP5E, SERTAD1, MAP3K10, TAS2R4, ZNF397, ZNF66, MAML1, NSD3, TXNDC16, H2AC14, SCNN1B, DIRAS2,
ATP1B1, ZNF282, SCRIB, ZNF543, KIF22, BNIP1, NDUFAB1, GALNT11, APAF1, ASH2L, UCK1, CREBBP, EIF4E, DBN1, ATP5F1D, AKT2, TCF20, PPP1R3C, GTF2IRD1, SYNGR1, CNOT6, CLCC1, ZMYM5, SLU7, IPO11,
OR9I1, SLBP, COX6B1, CTCF, TPMT, COX7B, DHX15, CENPH, MBD3, PRELID1, ZNF233, USP8, PIGM, CCHCR1, KRTAP1-5, CENPQ, RGS5, ARHGAP8, KHK, TUT7, MRPL28, AK3, TIMM17B, RFXAP, USP30,
CCNDBP1, ETNK2, XAB2, KALRN, BIK, MAN1B1, AGGF1, MTX3, CS, PHF20, PRIMA1, FAM53A, TSHB, SCGB1C1, RNF2, GSTM1, RPL7L1, COASY, LNX2, CYP4Z1, FIP1L1, ZNF766, TTLL2, MNX1, ZFTRAF1,
INPP4B, ZNF225, SLC26A3, ACP6, REST, CDKAL1, PPIC, CCDC14, CCDC43, SMN1, BRSK2, VPS36, ASB8, KHDC4, SHOC2, KLHL11, EIF3K, CRY1, PPIL2, SOX12, DEFB108B, ZNF584, KREMEN2, ZNF205, INSM1,
PKDREJ, ARSG, RHOB, ZNF121, ZNF281, ENOPH1, HOXC11, UFC1, APIP, PEX12, RAB9A, TMEM70, GTPBP2, ZFP30, USP37, DEFB114, ALOX15, CCDC18, SLC5A4, DAB2IP, CDK7, TTC3, HSDL1, NSUN3, MAPK10,
PIGG, ZNF705A, RBM12B, MAP3K11, GARNL3, BRD10, NCOA2, SHLD2, NIT1, SECISBP2, ZNF226, MTIF3, CPT1B, ZNF607, ZNF747, ZNF467, SSH2, GPR21, RALGPS2, PAWR, H2BC13, HMGB1, ZNF777, HSD17B8, RNF135,
VHL, HLA-DQA1, GABPA, ZMYM2, KCNIP3, PIGN, PLA2G12A, RAP1GDS1, TEX14, ERLIN2, RALGPS1, PPP1CC, TPCN2, JUND, TNPO3, ZNF181, SCNN1G, MRPS10, ZFAND6, STK32B, UBE2M, TNNI3, DUSP8, SURF2, HIGD2A,
MRPS27, PPARGC1B, ZFHX2, SMTN, WIZ, GGNBP2, UBE2D3, GRPEL2, COMMD3, ATP6V0A1, HOMER2, PPFIA1, RNPEP, ZNF235, ZNF548, ZNF7, GMEB1, NSMCE4A, MYBL1, TRAP1, ARHGEF3, NEK1, MAGIX, TUBG1, ZNF41,
WDR55, MED20, METTL6, OSBPL11, RGL2, ECSIT, TESMIN, ZNF761, DGCR6, LEMD2, BYSL, TSHZ1, GUSBP1, PRDM15, UNG, SEC14L2, ERP29, CKS1B, APTX, PEX11B, TRGV9, MRPL11, KRTAP5-2, TLCD4, TUBGCP6,
UBL5, FAM89B, ZNF746, RBM14, PRDM2, FUNDC2, SARS1, ZBTB40, ZNF675, SSBP1, PPP1R3F, TAS2R7, TAF7, H2BW2, ZNF75A, AGTPBP1, ARID2, BTBD6, ZBTB34, PAK6, AP4M1, ERCC6L, ZNF571, COG6, SCML2,
SAXO6, ZNF318, TNF, PRIM1, ANXA9, ZNF224, ZNHIT3, SCNM1, LAMP1, SEC61B, PSMC3IP, ADCY2, RAB17, ZNF711, KRTAP21-1, SLC25A38, CDC42SE1, TERF1, ZNF680, ATP5PD, CSNK1G2, GPR107, NADK, UNC13B, MRPS35,
WDR18, TSSK2, COQ9, RHBDD1, IGFBP5, SUFU, ZNF566, PFN3, STOM, SLC25A44, SPIN2A, LAT, CCDC78, EFHD1, PGR, RPS10, GCNT4, ISOC2, CUTA, RMND5B, SFXN4, LTO1, H2BC6, RBM28, SAP30,
MPHOSPH8, NDUFB11, TTC1, ATF7, DCTN4, STXBP3, OR10H1, ZNF284, WASL, INE1, B4GALNT4, MLLT1, GRSF1, NTRK2, TFEB, PHF1, PTOV1, CFD, CACNG4, ATP7B, PMVK, RNF44, ZNF212, KCTD18, PHETA1,
ISCA2, ACTR5, CHD9, TIGD3, DPY19L3, TRPC2, CDC16, SLC24A3, COMMD7, SMARCA2, FLYWCH2, TM2D2, PRR12, GPBP1, D2HGDH, DDT, BLOC1S1, NUFIP1, FHOD1, EPS8L3, ZNF629, FAM234B, NAIP, PKIB, ZNF540,
IGSF8, GJA9, CC2D1A, CFDP1, PGGHG, SALL2, CHIC1, ABCC5, EBPL, NOTCH2, CUL4A, TRAM2, TIPIN, PI4K2B, FANCC, SBK1, FBXW9, GNPTAB, PTGES2, TEAD2, ZMPSTE24, AMMECR1L, COL3A1, U2AF1L4, TAS2R40,
SLC25A1, GRB10, ZNF793, VPS29, POLH, PEPD, RBP5, PLPBP, PRKD2, SMG7, STAP2, GZMA, TUBB2A, MATR3, MACROH2A1, EXOSC5, CGN, ACO2, DIP2B, EEIG2, YJU2B, IMPG2, TOR1AIP2, ZNF343, KRT76,
PRDX2, CAPN10, PPP1R8, OR5C1, PCNP, CAMK1D, GRK1, IGSF3, PIP4K2C, ADNP2, CLN3, ZFAND2B, MOSPD3, VEGFA, ZNF790, ZXDB, SNX4, PDS5B, ZNF420, MAPK9, REPS2, UQCRB, PAIP2, CACYBP, ARRDC1,
ELMOD2, FBXO41, GPATCH8, ZNF273, ZNF678, RIBC2, ZNF670, WDFY3, ZNF417, OR2A7, AP1G1, NSF, PVALB, ZNF625, CCNT1, KRR1, RHBDF1, SEZ6L2, OR4D2, BGLAP, FOXD4, SLC39A1, RPS27, NRM, STYXL1,
NSUN5, CDKN2AIP, SLC25A41, TYRP1, MS4A7, REEP1, WDR24, H2AZ1, ARMC9, NFIB, PTGES3, DUSP3, ZBTB5, PLPP6, FBXW5, SLC26A11, DIO1, SMC2, ZNF8, ZXDA, GARIN6, ZNF461, DNTTIP2, MRPL14, ZP2,
BLVRA, PACSIN1, DNAL4, RGS3, IFT52, UBB, MYORG, HBZ, ZFP3, PARD6B, EHMT1, ZCRB1, TAC4, RGS12, LHX2, SIAH2, GSPT1, IGSF9B, DDX28, CORT, IMPDH1, GINS1, NUDT19, ZNF460, WDR3,
SRPK2, ATP9B, SCAMP1, SCO2, SLC30A9, FAM107B, AKAP11, VPREB1, MORN1, MRPL53, SLC30A5, ASAH1, IPO9, TAF9B, CCDC110, KIAA1958, BIVM, LYSMD3, CSAD, H2BC5, AFF3, VPS72, PLAC9, YTHDC1, ABCA7,
HLF, ADAMTS13, ATP13A2, SFTPB, RBPJ, RPS26P10, MATN2, PGBD2, MPP3, PASK, FNTA, TLK2, ZCCHC9, STRN3, CCDC22, LMTK3, ZNF283, ELAPOR1, LETM1, TYRO3, TCEAL3, GET3, HERC3, YIPF3, RNF41,
PUS7L, LRRC24, ELOB, ZNF146, RNF40, CPXM2, COX4I1, CCDC117, APH1A, SRL, ZNF776, TBC1D7, KCNE2, BAHD1, PTTG1, STX17, ZNF230, ZNF484, SORBS1, SCLT1, NOAZFP, AKAP8L, RBM24, CDC37L1, NLN,
ZBTB26, DDX23, KAT14, UNC119, ALDH4A1, DQX1, ZSWIM7, SLC25A4, PON1, KCND2, ZNF689, CLEC16A, HS6ST1, OAZ2, SF3B4, ADAM22, H2BC1, TLE3, EIF2AK4, MYO15B, ARVCF, MRPS2, ZNF350, WIPF2, ZNF586,
RPUSD2, ZNF765, S100A6, OR8U1, NIPSNAP3A, COMMD1, DBNDD1, TNIP2, TMEM80, EFNA4, RCOR3, AMDHD2, TCF25, SST, MAP6D1, UCHL5, ADD1, ETF1, FKBP15, MTHFSD, KCNA1, PEX1, CCDC26, JPH1, NT5C1A
